Organism: Homo sapiens
Source: Harmonizome dataset GeneRIF Biological Term Annotations
Set type: biological term
Association: gene-biological term associations from literature-supported statements describing functions of genes
Measurement: association by literature curation

Genes (17):
ADM BPIFA1 CCL1 CCL11 CCL13 CCL17 CCL18 CCL19 CCL20 CCL21 CCL22 CCL25 CCL8 CTSG DEFA1 DEFA1B DEFA3

Gene list: bacteriocidal
